Meibomian gland dysfunction
Homo sapiens, DisGeNET, all sources

UMLS: C1275684
Class: Disease or Syndrome

Score 0.1 to 0.3 (1):
MBTPS2

Score below 0.1, mostly text-mined (22):
IL1B, CXCL8, IL17A, MMP9, SCD, APOE, FGF2, HSP90AA1, IL6, KRT14, LPO, ORM1, SERPINF1, PPARG, CCL3, SPRR3, TGFB1, TNF, GPRC5A, SMYD5, CHIA, HRNR
